SCARNA9
Homo sapiens, miEAA, NPInter mature

microRNAs (67):
- hsa-miR-103a-2-5p
- hsa-miR-106a-3p
- hsa-miR-1183
- hsa-miR-1244
- hsa-miR-1277-3p
- hsa-miR-1283
- hsa-miR-129-2-3p
- hsa-miR-1303
- hsa-miR-130a-3p
- hsa-miR-146a-3p
- hsa-miR-146b-3p
- hsa-miR-151a-3p
- hsa-miR-154-3p
- hsa-miR-181c-3p
- hsa-miR-1912-3p
- hsa-miR-199a-3p
- hsa-miR-199a-5p
- hsa-miR-199b-3p
- hsa-miR-199b-5p
- hsa-miR-19a-3p
- hsa-miR-19b-1-5p
- hsa-miR-19b-2-5p
- hsa-miR-2052
- hsa-miR-20b-3p
- hsa-miR-216a-3p
- hsa-miR-222-3p
- hsa-miR-23a-3p
- hsa-miR-23b-3p
- hsa-miR-24-2-5p
- hsa-miR-3129-5p
- hsa-miR-3156-5p
- hsa-miR-329-3p
- hsa-miR-335-3p
- hsa-miR-362-3p
- hsa-miR-362-5p
- hsa-miR-371a-3p
- hsa-miR-376a-3p
- hsa-miR-376b-3p
- hsa-miR-379-3p
- hsa-miR-382-5p
- hsa-miR-383-5p
- hsa-miR-4280
- hsa-miR-4289
- hsa-miR-4317
- hsa-miR-4330
- hsa-miR-449c-3p
- hsa-miR-487a-3p
- hsa-miR-497-3p
- hsa-miR-510-5p
- hsa-miR-518a-3p
- hsa-miR-520d-3p
- hsa-miR-524-3p
- hsa-miR-527
- hsa-miR-545-3p
- hsa-miR-548d-3p
- hsa-miR-548u
- hsa-miR-589-3p
- hsa-miR-628-3p
- hsa-miR-640
- hsa-miR-664a-3p
- hsa-miR-874-3p
- hsa-miR-875-3p
- hsa-miR-935
- hsa-miR-936
- hsa-miR-938
- hsa-miR-942-5p
- hsa-miR-96-3p
